BDU(WBbt:0006826)
Caenorhabditis elegans, WormEnrichr library Anatomic Associations WormBase 2018

Set type: genes associated with an anatomical structure

Genes (35):
aex-6, aha-1, cam-1, ceh-14, ceh-20, chdp-1, cysl-1, dop-5, egl-21, flp-10, goa-1, gpa-16, hid-1, hlh-14, inx-7, kin-19, mec-7, nlp-1, nlp-15, npr-4, ntr-1, pag-3, pdf-2, pkc-1, poml-1,
pxf-1, rhgf-2, ser-2, slt-1, srab-12, unc-36, unc-53, unc-69, unc-9, zig-3
